Gene class: Elevated expression in Skeletal myofibers (cell type (protein))
Species: Homo sapiens
Database: Human Protein Atlas

Genes (435):
- AAMDC: (group enriched, 169080885.2 Intensity)
- ABCA5: (cell type enriched, 3741288.9 Intensity)
- ABCC9: (cell type enhanced, 2678883.3 Intensity)
- ABLIM2: (cell type enhanced, 7248546.8 Intensity)
- ABRA: (cell type enriched, 60906.4 Intensity)
- ACHE: (group enriched, 4708686.5 Intensity)
- ACOT1: (cell type enhanced, 2444501.8 Intensity)
- ACOT2: (cell type enhanced, 205157841.5 Intensity)
- ACTA1: (cell type enriched, 72244568857.8 Intensity)
- ACTBL2: (group enriched, 980209007.0 Intensity)
- ACTMAP: (cell type enriched, 3936304.7 Intensity)
- ACTN1: (cell type enriched, 3135695940.6 Intensity)
- ACTN2: (cell type enhanced, 22360593468.6 Intensity)
- ACTN3: (group enriched, 898200690.2 Intensity)
- ACYP2: (cell type enriched, 286617869.4 Intensity)
- ADAMTSL4: (cell type enhanced, 554858.0 Intensity)
- ADHFE1: (cell type enhanced, 65969167.0 Intensity)
- ADPRHL1: (group enriched, 162534844.5 Intensity)
- ADSL (adenylosuccinate lyase): (group enriched, 174964705.0 Intensity)
- ADSS1: (cell type enhanced, 200844769.1 Intensity)
- AGBL1 (AGBL carboxypeptidase 1): (cell type enriched, 149558.9 Intensity)
- AGL: (group enriched, 1573673569.1 Intensity)
- AK1: (group enriched, 2276457325.7 Intensity)
- AKR1B1: (group enriched, 381413088.1 Intensity)
- ALDOA: (cell type enriched, 7032092911.5 Intensity)
- ALPK3: (group enriched, 3820391.4 Intensity)
- AMPD1: (cell type enriched, 374669019.3 Intensity)
- ANKRD2: (cell type enriched, 1002140191.1 Intensity)
- AOPEP: (cell type enriched, 100178.6 Intensity)
- APOBEC2: (cell type enriched, 285873680.8 Intensity)
- ARHGAP40: (cell type enriched, 57571.4 Intensity)
- ARPP19: (cell type enriched, 26169653.8 Intensity)
- ART3: (group enriched, 4590222.1 Intensity)
- ASB1: (cell type enriched, 287626.3 Intensity)
- ASB10: (group enriched, 2005654.6 Intensity)
- ASB11: (cell type enriched, 177929.8 Intensity)
- ASB14 (ankyrin repeat and SOCS box containing 14): (cell type enriched, 758694.4 Intensity)
- ASB2: (group enriched, 13486876.3 Intensity)
- ASB4: (cell type enriched, 41694.2 Intensity)
- ASB5: (cell type enriched, 6030.3 Intensity)
- ASB6: (cell type enriched, 46384170.9 Intensity)
- ATP1B4: (cell type enriched, 2112204.2 Intensity)
- ATP2A1: (cell type enriched, 4095160333.0 Intensity)
- ATP2A2: (group enriched, 3019434630.4 Intensity)
- BAG1: (cell type enhanced, 12466911.7 Intensity)
- BAG3: (group enriched, 241032783.8 Intensity)
- BCL2L13: (cell type enhanced, 16817792.4 Intensity)
- BIN1: (group enriched, 220653207.9 Intensity)
- BORCS7: (cell type enhanced, 6560299.6 Intensity)
- BZW2: (cell type enhanced, 179963384.8 Intensity)
- C10orf71: (cell type enhanced, 5735070.0 Intensity)
- C4orf54: (cell type enriched, 11877020.7 Intensity)
- CA3 (carbonic anhydrase 3): (cell type enriched, 19472703716.0 Intensity)
- CAB39 (calcium binding protein 39): (cell type enhanced, 68068506.4 Intensity)
- CACNA1S: (cell type enriched, 34621050.2 Intensity)
- CACNA2D1: (group enriched, 231110581.3 Intensity)
- CACNB1: (cell type enriched, 33726070.9 Intensity)
- CACNG6: (cell type enriched, 18179805.0 Intensity)
- CAGE1: (cell type enriched, 31507.3 Intensity)
- CAMK2G: (group enriched, 20557671.7 Intensity)
- CAND2: (cell type enriched, 111468559.9 Intensity)
- CAP2: (cell type enhanced, 94066849.3 Intensity)
- CAPN3: (cell type enriched, 100513948.8 Intensity)
- CASQ1: (group enriched, 1280177181.8 Intensity)
- CASQ2: (group enriched, 588526439.4 Intensity)
- CAVIN4: (group enriched, 27252596.0 Intensity)
- CCDC83: (cell type enriched, 2955859.2 Intensity)
- CD36: (group enriched, 35020805.1 Intensity)
- CDH15: (cell type enriched, 188912.5 Intensity)
- CDKN1B: (cell type enhanced, 1113090.1 Intensity)
- CFL2: (cell type enriched, 270837978.9 Intensity)
- CHMP1B: (cell type enhanced, 2359926.2 Intensity)
- CHRNB1 (cholinergic receptor nicotinic beta 1 subunit): (cell type enriched, 20356.4 Intensity)
- CKM: (group enriched, 23685617465.8 Intensity)
- CLEC11A: (cell type enriched, 30898623.3 Intensity)
- CMBL: (group enriched, 576989882.4 Intensity)
- CMYA5: (group enriched, 55743505.9 Intensity)
- COBL: (cell type enhanced, 32436899.7 Intensity)
- COL15A1: (group enriched, 29685518.5 Intensity)
- COL4A5: (group enriched, 127957593.0 Intensity)
- COPS8: (cell type enhanced, 16865465.5 Intensity)
- COQ10A: (group enriched, 59702834.4 Intensity)
- COQ3: (cell type enhanced, 10167997.5 Intensity)
- COQ8A: (cell type enriched, 455777837.2 Intensity)
- CORO6: (cell type enriched, 49973523.9 Intensity)
- COX6A2: (group enriched, 28859485.3 Intensity)
- COX7A1: (group enriched, 62779354.1 Intensity)
- CPT1B (carnitine palmitoyltransferase 1B): (group enriched, 139909467.0 Intensity)
- CPTP: (cell type enhanced, 536497.4 Intensity)
- CRADD: (cell type enhanced, 2159827.1 Intensity)
- CRAT: (cell type enhanced, 432770076.6 Intensity)
- CRYAB: (group enriched, 3848955664.0 Intensity)
- CSRP3: (group enriched, 191102804.2 Intensity)
- CTF1: (cell type enhanced, 1437802.8 Intensity)
- CUTC: (cell type enhanced, 20994179.0 Intensity)
- CYB5R1: (cell type enhanced, 341369200.8 Intensity)
- DCAF6: (group enriched, 12134447.2 Intensity)
- DCDC2C: (group enriched, 120608.8 Intensity)
- DCUN1D2: (group enriched, 370753.3 Intensity)
- DEPTOR (DEP domain containing MTOR interacting protein): (cell type enhanced, 7152879.8 Intensity)
- DES: (group enriched, 4283135068.4 Intensity)
- DHH: (group enriched, 188073.7 Intensity)
- DHRS7C: (group enriched, 13115550.9 Intensity)
- DMD: (group enriched, 503958616.6 Intensity)
- DMPK: (group enriched, 761753.9 Intensity)
- DNAH6: (cell type enriched, 28879829.0 Intensity)
- DNAJA4: (cell type enhanced, 8998255.8 Intensity)
- DNAJB4: (cell type enriched, 112911065.8 Intensity)
- DNAJB5: (cell type enhanced, 1440481.4 Intensity)
- DPY19L4: (cell type enriched, 1657466.7 Intensity)
- DUSP13B (dual specificity phosphatase 13B): (cell type enriched, 1024721.1 Intensity)
- DUSP26 (dual specificity phosphatase 26): (cell type enriched, 55328607.5 Intensity)
- DUSP28: (cell type enriched, 2906463.0 Intensity)
- DUSP29: (cell type enriched, 10288822.0 Intensity)
- DYRK1B: (cell type enriched, 999483.4 Intensity)
- DYRK3: (cell type enriched, 107516.5 Intensity)
- DYSF: (cell type enhanced, 212048056.2 Intensity)
- EBLN1: (cell type enriched, 9096071.9 Intensity)
- EFCAB5: (group enriched, 553601.9 Intensity)
- ELOC: (cell type enriched, 80690243.7 Intensity)
- ELP4: (cell type enriched, 3996121.0 Intensity)
- ENO3: (cell type enriched, 3445891036.6 Intensity)
- ENPP1: (group enriched, 125630898.4 Intensity)
- EPM2A: (cell type enhanced, 16165321.5 Intensity)
- EXO5 (exonuclease 5): (cell type enriched, 47121.7 Intensity)
- FABP3: (group enriched, 2018171831.2 Intensity)
- FAM240C: (cell type enriched, 16124804.1 Intensity)
- FBXO25: (cell type enriched, 763002.0 Intensity)
- FBXO40: (group enriched, 17575005.1 Intensity)
- FBXO6: (cell type enhanced, 287338.3 Intensity)
- FHL1: (cell type enriched, 5524043485.5 Intensity)
- FHL3: (cell type enriched, 190733303.9 Intensity)
- FHOD1 (formin homology 2 domain containing 1): (cell type enhanced, 22730383.3 Intensity)
- FILIP1: (group enriched, 5310670.8 Intensity)
- FITM1: (cell type enriched, 34959961.5 Intensity)
- FKBP1A: (cell type enhanced, 62697813.1 Intensity)
- FKBP3: (cell type enriched, 275639622.2 Intensity)
- FLNC: (cell type enriched, 15337208665.5 Intensity)
- FOXN4: (cell type enriched, 684207.3 Intensity)
- FSD2: (group enriched, 8187824.5 Intensity)
- FUNDC2: (cell type enhanced, 40546707.2 Intensity)
- GAMT: (cell type enhanced, 3169881.9 Intensity)
- GAPDH: (cell type enhanced, 5941277055.5 Intensity)
- GJA3: (cell type enriched, 174686.5 Intensity)
- GLO1: (cell type enhanced, 195831648.8 Intensity)
- GOT1: (cell type enhanced, 1672980888.8 Intensity)
- GPD1: (group enriched, 571869653.1 Intensity)
- GPD1L: (group enriched, 282148794.8 Intensity)
- GPT: (group enriched, 111157627.2 Intensity)
- GPT2: (cell type enhanced, 5827536.1 Intensity)
- GRID2IP: (cell type enriched, 65655.5 Intensity)
- GSTM2: (cell type enriched, 334882678.2 Intensity)
- GYG1: (cell type enhanced, 90330209.8 Intensity)
- GYS1: (group enriched, 223317324.8 Intensity)
- H4C7: (cell type enriched, 14445289.8 Intensity)
- HACD1: (cell type enriched, 2306635.3 Intensity)
- HHATL: (group enriched, 138381386.8 Intensity)
- HIKESHI: (cell type enhanced, 10043004.8 Intensity)
- HINT1: (cell type enhanced, 105343282.3 Intensity)
- HMCN2: (group enriched, 2566872.8 Intensity)
- HRC: (group enriched, 94386885.4 Intensity)
- HSPA14: (cell type enriched, 41208786.8 Intensity)
- HSPA2: (cell type enhanced, 193755616.8 Intensity)
- HSPB2: (group enriched, 261396561.3 Intensity)
- HSPB3 (heat shock protein family B (small) member 3): (group enriched, 10748272.0 Intensity)
- HSPB6: (cell type enriched, 4989658457.6 Intensity)
- HSPB7: (cell type enhanced, 225439492.7 Intensity)
- HSPB8: (group enriched, 46647718.3 Intensity)
- HTR2C (5-hydroxytryptamine receptor 2C): (cell type enriched, 2827572.7 Intensity)
- HYCC1: (group enriched, 2442560.5 Intensity)
- IDH2: (group enriched, 1623260608.9 Intensity)
- IDI2: (cell type enriched, 156681058.3 Intensity)
- IGFN1: (cell type enriched, 1332490.0 Intensity)
- ITGB1BP2: (cell type enhanced, 6863439.6 Intensity)
- JPH1: (cell type enriched, 26344538.9 Intensity)
- JPH2: (group enriched, 37276081.0 Intensity)
- JSRP1: (cell type enriched, 60596225.7 Intensity)
- KBTBD12: (group enriched, 1287630.4 Intensity)
- KBTBD13: (cell type enhanced, 607943.7 Intensity)
- KBTBD2: (cell type enhanced, 1098286.3 Intensity)
- KCNA7: (cell type enriched, 30190.8 Intensity)
- KCNJ11: (group enriched, 2724764.2 Intensity)
- KLHDC3 (kelch domain containing 3): (group enriched, 40871.5 Intensity)
- KLHL21: (cell type enriched, 1440892.4 Intensity)
- KLHL24: (cell type enriched, 21847.9 Intensity)
- KLHL30: (cell type enriched, 22996.0 Intensity)
- KLHL31: (group enriched, 12726352.2 Intensity)
- KLHL34: (cell type enriched, 6042241.2 Intensity)
- KLHL40: (cell type enriched, 211189595.3 Intensity)
- KLHL41: (cell type enriched, 734600053.7 Intensity)
- KLHL8: (cell type enhanced, 20458.9 Intensity)
- LDB3: (group enriched, 3305182653.2 Intensity)
- LDHA: (cell type enhanced, 1631087936.7 Intensity)
- LDHAL6B (lactate dehydrogenase A like 6B): (cell type enhanced, 8000179.4 Intensity)
- LMCD1: (group enriched, 434211042.9 Intensity)
- LMOD2: (group enriched, 36970983.6 Intensity)
- LMOD3: (cell type enriched, 67939079.2 Intensity)
- LRRC14B: (group enriched, 1765798.3 Intensity)
- LRRC2: (cell type enriched, 1917491.1 Intensity)
- LRRC20: (cell type enriched, 62423499.5 Intensity)
- LRRC39: (cell type enriched, 32726445.9 Intensity)
- LSMEM2 (leucine rich single-pass membrane protein 2): (cell type enriched, 1770553.5 Intensity)
- MACROD1: (cell type enhanced, 99644597.9 Intensity)
- MAP2K3 (mitogen-activated protein kinase kinase 3): (cell type enhanced, 13563081.4 Intensity)
- MAP2K6: (cell type enhanced, 26718620.1 Intensity)
- MAP3K20: (group enriched, 19934329.0 Intensity)
- MAPK12: (cell type enriched, 16649281.4 Intensity)
- MAPRE2: (group enriched, 22505543.2 Intensity)
- MATN1: (cell type enriched, 6857173.0 Intensity)
- MB: (group enriched, 34185021201.1 Intensity)
- MDH1: (cell type enhanced, 922321279.6 Intensity)
- ME1: (cell type enhanced, 91106020.0 Intensity)
- METTL21C: (cell type enriched, 2572037.1 Intensity)
- MIB2: (cell type enhanced, 1954350.7 Intensity)
- MINDY4B: (cell type enriched, 155508.3 Intensity)
- MLF2: (group enriched, 43695556.1 Intensity)
- MLIP: (group enriched, 32192574.2 Intensity)
- MPHOSPH9: (group enriched, 735912.3 Intensity)
- MRPS25: (group enriched, 10277082.0 Intensity)
- MUSTN1: (cell type enriched, 31456701.8 Intensity)
- MVB12B (multivesicular body subunit 12B): (group enriched, 3186345.6 Intensity)
- MYBPC1: (cell type enriched, 16870166028.2 Intensity)
- MYBPC2: (cell type enriched, 989694232.0 Intensity)
- MYBPH (myosin binding protein H): (cell type enriched, 15119212.0 Intensity)
- MYBPHL (myosin binding protein H like): (cell type enriched, 329079.4 Intensity)
- MYH1: (cell type enriched, 8757559901.8 Intensity)
- MYH13: (group enriched, 11962813.7 Intensity)
- MYH2: (cell type enriched, 17939776144.8 Intensity)
- MYH3: (group enriched, 96468003.3 Intensity)
- MYH4: (group enriched, 45623834.7 Intensity)
- MYH6: (cell type enhanced, 134813120.7 Intensity)
- MYH7 (myosin heavy chain 7): (cell type enhanced, 126544024149.7 Intensity)
- MYH7B (myosin heavy chain 7B): (cell type enriched, 15145034.1 Intensity)
- MYH8: (cell type enriched, 374008443.9 Intensity)
- MYL1: (cell type enriched, 5286042387.6 Intensity)
- MYL11: (cell type enriched, 3712700557.9 Intensity)
- MYL2: (group enriched, 14369878472.2 Intensity)
- MYL3: (group enriched, 32615042871.7 Intensity)
- MYL4: (group enriched, 20213510.3 Intensity)
- MYL5 (myosin light chain 5): (group enriched, 219622752.8 Intensity)
- MYL6B: (cell type enriched, 4039375308.9 Intensity)
- MYLK2: (cell type enriched, 95187587.4 Intensity)
- MYO18B: (group enriched, 13720079.5 Intensity)
- MYOM1: (cell type enhanced, 6371612329.2 Intensity)
- MYOM2: (cell type enhanced, 7382144169.0 Intensity)
- MYOM3: (cell type enhanced, 2377473452.8 Intensity)
- MYORG: (cell type enriched, 62017061.7 Intensity)
- MYOT: (cell type enriched, 2833394019.1 Intensity)
- MYOZ1: (cell type enriched, 1769228898.1 Intensity)
- MYOZ2: (group enriched, 885505928.0 Intensity)
- MYOZ3: (cell type enriched, 126950542.1 Intensity)
- MYPN: (group enriched, 103280786.0 Intensity)
- NDRG2: (cell type enhanced, 410170815.0 Intensity)
- NDUFB8: (cell type enhanced, 115516406.0 Intensity)
- NDUFC1: (cell type enhanced, 2507214.6 Intensity)
- NEB: (cell type enriched, 4003963594.0 Intensity)
- NEURL2: (cell type enriched, 387448.1 Intensity)
- NIPSNAP2: (cell type enhanced, 348847194.2 Intensity)
- NIPSNAP3B: (group enriched, 75047296.6 Intensity)
- NOL3: (cell type enriched, 51857821.7 Intensity)
- NPEPPS: (cell type enhanced, 659558849.6 Intensity)
- NR1H4 (nuclear receptor subfamily 1 group H member 4): (cell type enriched, 576473.4 Intensity)
- NRAP: (group enriched, 221066983.2 Intensity)
- NT5C1A: (cell type enhanced, 8225591.4 Intensity)
- NT5C3A: (cell type enriched, 126268538.0 Intensity)
- NUDCD1: (cell type enriched, 33382692.3 Intensity)
- NUDT14: (cell type enriched, 13331288.7 Intensity)
- NUDT3: (cell type enhanced, 19103269.3 Intensity)
- NUGGC: (cell type enriched, 717761.1 Intensity)
- NUP210L: (cell type enriched, 2199276.7 Intensity)
- NXN: (cell type enhanced, 4536469.1 Intensity)
- OBSCN: (cell type enhanced, 1118132789.1 Intensity)
- ORAI1: (group enriched, 1131654.7 Intensity)
- OSBPL11: (cell type enhanced, 2615578.5 Intensity)
- OXR1: (group enriched, 28845871.3 Intensity)
- PABPC3 (poly(A) binding protein cytoplasmic 3): (group enriched, 2444363.6 Intensity)
- PACSIN3: (group enriched, 91113861.6 Intensity)
- PADI2: (cell type enhanced, 541629555.0 Intensity)
- PBXIP1: (cell type enhanced, 141394334.7 Intensity)
- PCBD2: (group enriched, 12606470.3 Intensity)
- PCTP: (cell type enhanced, 3638240.0 Intensity)
- PDLIM1: (cell type enhanced, 192521294.7 Intensity)
- PDLIM3: (cell type enriched, 844446077.7 Intensity)
- PDLIM5: (cell type enriched, 2642836565.0 Intensity)
- PERM1: (group enriched, 1525040.6 Intensity)
- PFKFB1: (group enriched, 2682201.0 Intensity)
- PFKM: (group enriched, 2045202429.0 Intensity)
- PGAM2: (cell type enriched, 1405876755.7 Intensity)
- PGK1: (cell type enhanced, 2114720931.1 Intensity)
- PGM1: (group enriched, 1808245568.3 Intensity)
- PHKA1: (cell type enriched, 35199820.2 Intensity)
- PHKB: (group enriched, 116347020.9 Intensity)
- PHKG1: (group enriched, 26195721.4 Intensity)
- PHPT1 (phosphohistidine phosphatase 1): (cell type enhanced, 121349011.7 Intensity)
- PKIA: (group enriched, 3407527.6 Intensity)
- PKM: (cell type enhanced, 4200744607.8 Intensity)
- PLA2G4C: (cell type enriched, 1150482.2 Intensity)
- PLAG1: (cell type enriched, 163702.8 Intensity)
- PLCD4: (cell type enriched, 88391450.0 Intensity)
- PLEKHA8: (group enriched, 81876.2 Intensity)
- PLIN2: (cell type enriched, 13563487.6 Intensity)
- PLIN4 (perilipin 4): (group enriched, 423896290.7 Intensity)
- PLIN5 (perilipin 5): (group enriched, 33370756.5 Intensity)
- PLN: (group enriched, 170645889.5 Intensity)
- POTEE: (group enriched, 3816803.8 Intensity)
- PPP1R12B: (group enriched, 44081637.6 Intensity)
- PPP1R12C: (cell type enriched, 103997713.7 Intensity)
- PPP1R1A: (cell type enriched, 5597832.8 Intensity)
- PPP1R2: (cell type enhanced, 13423407.7 Intensity)
- PPP1R27: (cell type enriched, 383158.5 Intensity)
- PPP1R3A: (cell type enriched, 17850095.3 Intensity)
- PPP2R3A: (cell type enhanced, 3127655.2 Intensity)
- PREP: (cell type enriched, 149438351.7 Intensity)
- PRKAA2: (cell type enhanced, 22306745.9 Intensity)
- PRKACA: (cell type enhanced, 191445681.5 Intensity)
- PRKAG3: (cell type enriched, 661824.1 Intensity)
- PRKAR1A: (cell type enhanced, 191048733.3 Intensity)
- PRKAR2A: (cell type enhanced, 154730494.3 Intensity)
- PRKCQ (protein kinase C theta): (cell type enhanced, 5020414.8 Intensity)
- PROB1: (group enriched, 51576352.0 Intensity)
- PSMG2: (cell type enhanced, 1029639.3 Intensity)
- PTGR2: (cell type enhanced, 20680900.0 Intensity)
- PUDP: (cell type enhanced, 36939081.9 Intensity)
- PYGM: (cell type enriched, 10092113892.5 Intensity)
- RALA: (cell type enhanced, 44105376.6 Intensity)
- RASA4: (group enriched, 27909033.9 Intensity)
- RASAL1: (cell type enriched, 64510491.9 Intensity)
- RASAL2: (cell type enhanced, 31491498.7 Intensity)
- RBM20: (group enriched, 7038695.5 Intensity)
- RNF114: (cell type enhanced, 66316.0 Intensity)
- RNF123: (cell type enhanced, 30614414.4 Intensity)
- RNF151: (cell type enriched, 748115.4 Intensity)
- RNF17: (cell type enhanced, 23105806.5 Intensity)
- RNF181: (cell type enhanced, 2920928.8 Intensity)
- RPL10L: (cell type enriched, 82387.1 Intensity)
- RPL19: (cell type enhanced, 44936502.3 Intensity)
- RPL3L: (group enriched, 21838488.9 Intensity)
- RRAD: (cell type enhanced, 8318669.0 Intensity)
- RSC1A1: (group enriched, 32751.5 Intensity)
- RSPO3: (cell type enriched, 249122.5 Intensity)
- RTN2: (cell type enriched, 297941331.5 Intensity)
- RTN4IP1: (group enriched, 13165513.3 Intensity)
- RYR1 (ryanodine receptor 1): (cell type enriched, 650878185.2 Intensity)
- RYR3: (group enriched, 2951788.1 Intensity)
- S100A1: (group enriched, 41844422.3 Intensity)
- SAR1B: (group enriched, 13305629.1 Intensity)
- SCN4A: (cell type enriched, 1245774.0 Intensity)
- SCRN3: (cell type enhanced, 11052691.9 Intensity)
- SELENOW (selenoprotein W): (cell type enhanced, 4952305.4 Intensity)
- SEMA3C: (group enriched, 4205928.9 Intensity)
- SESN1: (cell type enhanced, 9169004.4 Intensity)
- SETD7: (cell type enhanced, 5526348.7 Intensity)
- SGCA: (group enriched, 12716837.8 Intensity)
- SGCB: (cell type enhanced, 17219232.8 Intensity)
- SGCD: (group enriched, 24944052.3 Intensity)
- SGCG: (group enriched, 20279536.1 Intensity)
- SH2D4B: (group enriched, 6242325.9 Intensity)
- SH3BGR: (group enriched, 121468378.6 Intensity)
- SIDT1: (group enriched, 592228.6 Intensity)
- SLC16A3: (group enriched, 2356631.3 Intensity)
- SLC25A4: (cell type enhanced, 817851920.4 Intensity)
- SLC2A4: (group enriched, 5571022.3 Intensity)
- SLMAP: (group enriched, 168233701.1 Intensity)
- SMC3: (cell type enhanced, 350982902.1 Intensity)
- SMPX: (cell type enriched, 40565344.3 Intensity)
- SMTNL1: (cell type enriched, 75812246.0 Intensity)
- SMTNL2: (group enriched, 24796117.7 Intensity)
- SMYD1: (cell type enhanced, 454629570.5 Intensity)
- SMYD2 (SET and MYND domain containing 2): (cell type enriched, 18275667.5 Intensity)
- SPEG: (group enriched, 72430815.2 Intensity)
- SRL: (group enriched, 664003562.8 Intensity)
- SRPK3: (cell type enriched, 524258.5 Intensity)
- SSPN: (group enriched, 10778646.8 Intensity)
- STAC3: (cell type enriched, 20094524.5 Intensity)
- STAG3: (cell type enriched, 1474875.4 Intensity)
- STARD7: (cell type enhanced, 7723493.9 Intensity)
- STBD1: (group enriched, 42432286.4 Intensity)
- STRADB: (cell type enhanced, 63063.3 Intensity)
- STYXL2: (group enriched, 2101906.9 Intensity)
- SVIL: (cell type enhanced, 88632247.1 Intensity)
- SYNC: (group enriched, 3814322.4 Intensity)
- SYNM: (cell type enhanced, 1025612509.3 Intensity)
- SYNPO2: (group enriched, 199886796.1 Intensity)
- SYNPO2L: (group enriched, 244328978.8 Intensity)
- SYPL2: (cell type enriched, 32237643.3 Intensity)
- TANGO2: (cell type enhanced, 20443456.6 Intensity)
- TBX15: (cell type enriched, 56435.1 Intensity)
- TCAP: (cell type enriched, 197475424.2 Intensity)
- TDRD10: (cell type enhanced, 5735464.5 Intensity)
- TECRL: (group enriched, 2578767.9 Intensity)
- TIGAR: (group enriched, 7286320.2 Intensity)
- TMEM11: (cell type enhanced, 15287607.0 Intensity)
- TMEM121: (cell type enriched, 353096.1 Intensity)
- TMEM143: (group enriched, 31265581.0 Intensity)
- TMEM230: (cell type enriched, 135836082.8 Intensity)
- TMEM38A: (cell type enriched, 7453500.5 Intensity)
- TMOD1: (group enriched, 111918042.2 Intensity)
- TMOD4: (cell type enriched, 283870604.6 Intensity)
- TNNC1: (group enriched, 6281648900.3 Intensity)
- TNNC2: (cell type enriched, 1293070798.7 Intensity)
- TNNI1: (cell type enriched, 3964608173.5 Intensity)
- TNNI2: (cell type enriched, 876399324.5 Intensity)
- TNNT1: (cell type enriched, 3638226822.0 Intensity)
- TNNT3: (cell type enriched, 2078078685.0 Intensity)
- TPI1: (cell type enhanced, 2691633211.0 Intensity)
- TPM2: (group enriched, 6336225001.7 Intensity)
- TPM3: (cell type enriched, 7418089758.7 Intensity)
- TPT1: (cell type enhanced, 81915032.0 Intensity)
- TRDN: (cell type enriched, 21687872.6 Intensity)
- TRIM32: (cell type enhanced, 5195859.2 Intensity)
- TRIM54: (group enriched, 2102925.8 Intensity)
- TRIM72: (cell type enriched, 526463755.6 Intensity)
- TRIP10: (cell type enriched, 25692646.0 Intensity)
- TTN: (cell type enhanced, 14485776407.7 Intensity)
- TXLNB: (group enriched, 29079704.1 Intensity)
- UBE2O: (cell type enhanced, 34182786.3 Intensity)
- UBE2R2: (group enriched, 120075066.1 Intensity)
- UGP2: (group enriched, 784624177.8 Intensity)
- UNC45B: (group enriched, 88466801.7 Intensity)
- UNG: (cell type enhanced, 7965980.2 Intensity)
- UQCC3: (cell type enhanced, 3477011.5 Intensity)
- URGCP: (cell type enhanced, 738654.3 Intensity)
- USP2: (cell type enhanced, 1022565.0 Intensity)
- USP25: (group enriched, 2595865.5 Intensity)
- WDFY1: (cell type enhanced, 53305071.5 Intensity)
- WDR72 (WD repeat domain 72): (group enriched, 19217318.1 Intensity)
- WDR90: (group enriched, 6936369.7 Intensity)
- XIRP1: (group enriched, 236524482.4 Intensity)
- XIRP2: (group enriched, 9240010.4 Intensity)
- YWHAG: (group enriched, 340165491.3 Intensity)
- ZDHHC11B: (group enriched, 277364.3 Intensity)
- ZNF157: (group enriched, 92468.0 Intensity)
- ZNF658: (cell type enriched, 11665383.0 Intensity)
- ZSWIM4: (cell type enriched, 814979.2 Intensity)
- ZYG11B: (cell type enhanced, 1313937.3 Intensity)
